Relations of Saccharomyces cerevisiae MRX7 in curated interaction databases, through Pathway Commons

MRX7 interacts with NAB2 (BioGRID) [PMID 19840948]; SSA1 (IntAct) [PMID 19536198].